# Kohlschutter-Tonz syndrome

Organism: Homo sapiens
Source: Alliance of Genome Resources disease annotations
Evidence codes: IAGP association of genotype and phenotype; IEA electronic annotation

A syndrome characterized by severe global developmental delay, early-onset intractable seizures, spasticity, and amelogenesis imperfecta that has material basis in homozygous or compound heterozygous mutation in ROGDI on chromosome 16p13.3.

Associated genes (19):
- SLC13A5 (solute carrier family 13 member 5): implicated via orthology, IEA based on Indy (Dme)
- GLRB (glycine receptor beta): implicated via orthology, IEA based on GluClα (Dme)
- GLRA3 (glycine receptor alpha 3): implicated via orthology, IEA based on GluClα (Dme)
- GRIN1 (glutamate ionotropic receptor NMDA type subunit 1): implicated via orthology, IEA based on Nmdar1 (Dme)
- SLC17A7 (solute carrier family 17 member 7): implicated via orthology, IEA based on VGlut1 (Dme)
- SLC17A8 (solute carrier family 17 member 8): implicated via orthology, IEA based on VGlut1 (Dme)
- SLC13A1 (solute carrier family 13 member 1): implicated via orthology, IEA based on Indy (Dme)
- GRIN2C (glutamate ionotropic receptor NMDA type subunit 2C): implicated via orthology, IEA based on Nmdar2 (Dme)
- GRIN2D (glutamate ionotropic receptor NMDA type subunit 2D): implicated via orthology, IEA based on Nmdar2 (Dme)
- IDH3G (isocitrate dehydrogenase (NAD(+)) 3 non-catalytic subunit gamma): implicated via orthology, IEA based on Idh3g (Dme)
- SLC13A3 (solute carrier family 13 member 3): implicated via orthology, IEA based on Indy (Dme)
- ROGDI (rogdi atypical leucine zipper): implicated via orthology, IEA based on RAV2 (Sce), Rogdi (Mmu) | implicated, IAGP
- GRIN2A (glutamate ionotropic receptor NMDA type subunit 2A): implicated via orthology, IEA based on Nmdar2 (Dme)
- SLC13A4 (solute carrier family 13 member 4): implicated via orthology, IEA based on Indy (Dme)
- GRIN2B (glutamate ionotropic receptor NMDA type subunit 2B): implicated via orthology, IEA based on Nmdar2 (Dme)
- SLC13A2 (solute carrier family 13 member 2): implicated via orthology, IEA based on Indy (Dme)
- SLC17A6 (solute carrier family 17 member 6): implicated via orthology, IEA based on VGlut1 (Dme)
- GLRA1 (glycine receptor alpha 1): implicated via orthology, IEA based on GluClα (Dme)
- GLRA2 (glycine receptor alpha 2): implicated via orthology, IEA based on GluClα (Dme)

Identifier: DOID:0111668
Synonyms: amelocerebrohypohidrotic syndrome; epilepsy and yellow teeth; epilepsy-dementia-amelogenesis imperfecta; epilepsy-dementia-amelogenesis imperfecta syndrome; epilepsy, dementia, and amelogenesis imperfecta; Kohlschutter's syndrome
Parent terms: is a autosomal recessive disease; is a dementia; is a epilepsy; is a amelogenesis imperfecta; is a syndrome
